positive regulation of nuclear-transcribed mRNA poly(A) tail shortening
Bos taurus, Gene Ontology annotations

Any process that increases the frequency, rate or extent of poly(A) tail shortening of a nuclear-transcribed mRNA. Poly(A) tail shortening is the decrease in length of the poly(A) tail of an mRNA from full length to an oligo(A) length.

Identifier: GO:0060213
Parent terms: is a regulation of nuclear-transcribed mRNA poly(A) tail shortening; is a positive regulation of mRNA catabolic process
Regulates: positively regulates nuclear-transcribed mRNA poly(A) tail shortening
Aspect: biological process
Evidence codes: IBA biological aspect of ancestor; IEA electronic annotation; ISS sequence or structural similarity

Genes annotated directly (5):
- TNRC6B (trinucleotide repeat containing adaptor 6B): involved in, IBA; IEA
- CNOT7 (CCR4-NOT transcription complex subunit 7): involved in, ISS; IEA
- TNRC6A (trinucleotide repeat containing adaptor 6A): involved in, IBA
- PABPC1 (poly(A) binding protein cytoplasmic 1): involved in, ISS
- ZFP36 (ZFP36 ring finger protein): involved in, IEA; ISS

Genes annotated directly: involved in, IEA (4):
CPEB3, TNRC6C, AGO2, CNOT1
